Organism: Drosophila melanogaster
Source: Gene Ontology annotations
Aspect: biological process
Evidence codes: IBA biological aspect of ancestor; IDA direct assay; IEP expression pattern; IMP mutant phenotype

Genes annotated directly (7):
- daw (dawdle): involved in, IMP PMID:25284780
- Pepck2 (Phosphoenolpyruvate carboxykinase 2): involved in, IBA
- Ilp2 (Insulin-like peptide 2): involved in, IEP PMID:25101872
- Smox (Smad on X): involved in, IMP PMID:25284780
- Pepck1 (Phosphoenolpyruvate carboxykinase 1): involved in, IBA
- put (punt): involved in, IMP PMID:25284780
- meep (meep): involved in, IDA PMID:32998936

GO term: cellular response to glucose stimulus
Any process that results in a change in state or activity of a cell (in terms of movement, secretion, enzyme production, gene expression, etc.) as a result of a glucose stimulus.
Identifier: GO:0071333
Parent terms: is a intracellular glucose homeostasis; is a response to glucose; is a cellular response to hexose stimulus
